# Indifference to Pain, Congenital, Autosomal Recessive

Organism: Homo sapiens
Source: DisGeNET, all sources
Class: Disease or Syndrome

Score 0.3 or more (1):
- SCN9A (sodium voltage-gated channel alpha subunit 9)

Score 0.1 to 0.3 (1):
SCN1A-AS1

Score below 0.1, mostly text-mined (21):
NTRK1, SCN11A, PRDM12, CAT, NGF, PRDM1, LIFR, MMP9, MPO, SERPINA1, POMC, MAPK3, MAPK8, SCN10A, TAC1, TP53, TRPA1, ARL6IP1, HPGDS, WNK1, NAA50

UMLS: C1855739
